Relations of Homo sapiens BCL11A in MSigDB transcription factor motif sets, through Pathway Commons

BCL11A has its expression controlled by AHR; ALX1; ATF2; ATP12A; BPTF; CEBPA; CEBPB; CREB1; CRX; DDIT3; E4F1; FOXA1; FOXC1; FOXF2; FOXJ2; FOXQ1; GTF2A1; GTF2A2; HAND1; HIF1A; HMGA1; HNF1A; HNF4A; IRF1; IRF2.
BCL11A has its expression controlled by IRF8; KAT2B; LEF1; MAZ; MECOM; MEF2A; NF1; NFIL3; NR6A1; PAX3; PAX4; PDX1; PITX2; POU1F1; POU3F2; SOX5; SOX9; SP1; SPZ1; STAT1; STAT2; STAT5A; STAT6; TCF3; TEAD1.
BCL11A has its expression controlled by TFAP4; TP53; TRAF4; YY1; ZEB1; ZIC3; ZNF384.